Transcription factor: GMEB1 (glucocorticoid modulatory element binding protein 1)
Species: Homo sapiens
Database: ChEA3 tissue library, innate immunity
Content: genes co-expressed with the factor in samples of this tissue

Co-expressed genes (300):
C15orf40, CA5A, ZNF26, ZNF506, CNKSR3, LRCH3, GOSR1, CDKL5, PEX26, RPS6KA5, TSSC2, FAM221A, NEK5, ZNF891, SH2D3A, AP4S1, MYLK3, ZNF426, ZNF829, SLC35E3, FAM228B, METTL21A, TRIM72, PGM5P2, POLR1C,
NPFFR1, AC073065.3, AC017081.1, AC017081.3, ADAMTSL3, INO80C, SAG, GTF2IRD2, CMB9-22P13.1, MPLKIP, CHST12, ZBTB8B, NEDD4, TRIM73, KIAA1328, NOPCHAP1, CATSPERG, PGBD4, SLC25A16, SPINK9, ZNF383, DMAC2L, CFAP92, ZC3H8, KCNJ6,
AC009060.1, KLRD1, MCF2L2, SENP5, INMT, CFAP54, HNRNPA1P54, ZNF774, AGO2, TYW5, COL28A1, GABPB2, ZNF562, WDR31, ABCC9, ZNF121, WFDC1, KIN, RASEF, RPAP2, HINFP, MPV17L, NRDE2, CYP3A5, GCNT3,
CRPPA, DAND5, SLC27A5, FAM241A, RBM28, C2CD3, ASB3, SCRG1, NOL9, L2HGDH, RP11-583F2.1, RAD54L2, DDX51, ZNF850, SLC1A6, ALG14, MIPOL1, GUSBP3, MAB21L3, TBC1D8B, NAP1L6P, THAP5, FRK, TRMT10B, TMEM212,
SLC30A7, C4orf36, RIC8B, PROSER3, PLPP2, FAM107A, KCNB1, AP1S3, SLC35G5, POU2AF1, SACK1F, ZNF546, ORC6, NPIPB4, MANSC1, ZNF8, TYRO3, FFAR2, DDX52, ZNF556, LYRM1, RP11-484L7.1, LYRM4, PCDHB1, EFCAB11,
RP11-578F21.4, ZBTB25, AC008132.13, HLA-V, CTD-2521M24.4, AC004813.1, MARVELD2, NSRP1, HELB, CRYBB2P1, ZNF587, GDPGP1, FUT2, GSTO2, PPIAL4G, MGAT4C, CIBAR1P2, CACNA1A, PKNOX1, KLK2, METTL8, ZNF791, ZNF793, RBM22P2, PDE4C,
UBTFL11, ZNF527, ZNF493, RP11-307A17.2, SHISA9, SRGAP1, MROH7, YAF2, SULT1B1, TMPRSS4, NKAP, SPP2, KRT26, AC073333.1, ETFBKMT, GPALPP1, ZNF442, FBXL18, GSDMB, FLRT2, BTBD9, WTIP, ZNF7, GEMIN6, RP11-111M22.2,
AC074141.3, NOS1, TCF23, ZNF765, ARID5B, CFAP69, EYA3, KIR3DX1, ZSWIM1, TMEM45A, ZNF280B, ARID3A, CHST6, REXO1L1P, DCD, RNFT2, ATAD3C, LETM1, CEP41, U2AF1L4, ANKS4B, ZC3H11D, KPNA5, SLC15A1, ZNF665,
CPEB1, EMP2, PKD1L2, ZNF70, SMAD2, HTN1, MRPS17, ZNF667, WDPCP, WHAMMP3, RP11-451G4.2, C6orf132, CWC25, ZIK1P1, ZNG1C, KLB, ZNF431, PLA2R1, KCNH5, C2orf81, TMTC3, XPNPEP3, ORC4, XKR9, ZBTB8A,
RP11-38O23.4, MIER1, KCNG4, RP11-358L22.2, RP11-229P13.2, OR9Q1, EXPH5, SIX3, CHAF1B, PRSS27, MORC4, PDE12, DEPDC4, SCYL3, ACSBG1, AC109486.1, TNR, DPP6, TRIM56, RHD, SLC35A3, MGA, AKR1B15, GRAMD4P3, SLC44A3-AS1,
MOGAT3, MUCL3, RP11-286N22.8, HSD17B2, TIMM50, ELAPOR1, KCNJ15, RIT1, COL8A1, TAF8, GJD2, CDC27P3, AC008914.1, LCLAT1, ADAM32, ZNF333, CTD-2228K2.2, LRRC57, ZNF583, WDR43, ANXA8L1, CYP1A2, NAALADL2, RP11-567O18.1, FSIP2,
ZNG1E, SPATA17, PABIR3, FBXO48, TRMT9B, YIPF4, POTEM, MORN3, RIMS2, H2BC26, RP11-93O17.2, PLAG1, ATP1A4, FAM90A11, ASTN2, ODF2L, CTD-2062F14.2, FOXP1, USP8, RP5-994D16.11, HERC2P8, AL023875.1, GYG2P1, LRRC2, HEPACAM
